Organism: Saccharomyces cerevisiae S288C
Source: Saccharomyces Genome Database phenotype annotations

Genes whose perturbation gives this phenotype (58):
- RPS9B (40S ribosomal protein uS4 RPS9B): null, systematic mutation set, cultured in minimal medium containing histidine, leucine, ly, decreased sensitivity in toxic dipeptide halo assay PMID:16361226
- PDX1 (Pdx1p): null, systematic mutation set, cultured in minimal medium containing histidine, leucine, ly, decreased sensitivity in toxic dipeptide halo assay PMID:16361226
- BYE1 (Bye1p): null, systematic mutation set, cultured in minimal medium containing histidine, leucine, ly, decreased sensitivity in toxic dipeptide halo assay PMID:16361226
- MCT1: null, systematic mutation set, cultured in minimal medium containing histidine, leucine, ly, decreased sensitivity in toxic dipeptide halo assay PMID:16361226
- THP1 (Thp1p): null, systematic mutation set, cultured in minimal medium containing histidine, leucine, ly, decreased sensitivity in toxic dipeptide halo assay PMID:16361226
- GCV2 (glycine decarboxylase subunit P): null, systematic mutation set, cultured in minimal medium containing histidine, leucine, ly, decreased sensitivity in toxic dipeptide halo assay PMID:16361226
- RPL21A (60S ribosomal protein eL21 RPL21A): null, systematic mutation set, cultured in minimal medium containing histidine, leucine, ly, decreased sensitivity in toxic dipeptide halo assay PMID:16361226
- SHP1 (protein phosphatase regulator SHP1): null, systematic mutation set, cultured in minimal medium containing histidine, leucine, ly, decreased sensitivity in toxic dipeptide halo assay PMID:16361226
- SPO21 (Spo21p): null, systematic mutation set, cultured in minimal medium containing histidine, leucine, ly, decreased sensitivity in toxic dipeptide halo assay PMID:16361226
- MGR2 (Mgr2p): null, systematic mutation set, cultured in minimal medium containing histidine, leucine, ly, decreased sensitivity in toxic dipeptide halo assay PMID:16361226
- PDB1 (pyruvate dehydrogenase (acetyl-transferring) subunit E1 beta): null, systematic mutation set, cultured in minimal medium containing histidine, leucine, ly, decreased sensitivity in toxic dipeptide halo assay PMID:16361226
- ASM4 (FG-nucleoporin ASM4): null, systematic mutation set, cultured in minimal medium containing histidine, leucine, ly, decreased sensitivity in toxic dipeptide halo assay PMID:16361226
- HTD2 (hydroxyacyl-thioester dehydratase HTD2): null, systematic mutation set, cultured in minimal medium containing histidine, leucine, ly, decreased sensitivity in toxic dipeptide halo assay PMID:16361226
- HFM1 (DNA helicase): null, systematic mutation set, cultured in minimal medium containing histidine, leucine, ly, decreased sensitivity in toxic dipeptide halo assay PMID:16361226
- IPK1 (inositol pentakisphosphate 2-kinase): null, systematic mutation set, cultured in minimal medium containing histidine, leucine, ly, decreased sensitivity in toxic dipeptide halo assay PMID:16361226
- LAT1 (dihydrolipoyllysine-residue acetyltransferase): null, systematic mutation set, cultured in minimal medium containing histidine, leucine, ly, decreased sensitivity in toxic dipeptide halo assay PMID:16361226
- ISA1 (Fe-binding Fe/S cluster assembly protein ISA1): null, systematic mutation set, cultured in minimal medium containing histidine, leucine, ly, decreased sensitivity in toxic dipeptide halo assay PMID:16361226
- TAF14 (TATA-binding protein-associated factor TAF14): null, systematic mutation set, cultured in minimal medium containing histidine, leucine, ly, decreased sensitivity in toxic dipeptide halo assay PMID:16361226
- PRD1 (metalloendopeptidase): null, systematic mutation set, cultured in minimal medium containing histidine, leucine, ly, decreased sensitivity in toxic dipeptide halo assay PMID:16361226
- SHM2 (glycine hydroxymethyltransferase SHM2): null, systematic mutation set, cultured in minimal medium containing histidine, leucine, ly, decreased sensitivity in toxic dipeptide halo assay PMID:16361226
- DAL5 (allantoate permease): null, classical genetics, increased resistance to the toxic dipeptide Ala-Eth PMID:17693598
- CSA1 (Csa1p): null, systematic mutation set, cultured in minimal medium containing histidine, leucine, ly, decreased sensitivity in toxic dipeptide halo assay PMID:16361226
- LPD1 (dihydrolipoyl dehydrogenase): null, systematic mutation set, cultured in minimal medium containing histidine, leucine, ly, decreased sensitivity in toxic dipeptide halo assay PMID:16361226
- ELF1 (Elf1p): null, systematic mutation set, cultured in minimal medium containing histidine, leucine, ly, decreased sensitivity in toxic dipeptide halo assay PMID:16361226
- RAD6 (E2 ubiquitin-conjugating protein RAD6): null, systematic mutation set, cultured in minimal medium containing histidine, leucine, ly, decreased sensitivity in toxic dipeptide halo assay PMID:16361226
- DAL81 (Dal81p): null, systematic mutation set, cultured in minimal medium containing histidine, leucine, ly, decreased sensitivity in toxic dipeptide halo assay PMID:16361226
- ELO3 (fatty acid elongase ELO3): null, systematic mutation set, cultured in minimal medium containing histidine, leucine, ly, decreased sensitivity in toxic dipeptide halo assay PMID:16361226
- MCK1 (serine/threonine/tyrosine protein kinase MCK1): null, systematic mutation set, cultured in minimal medium containing histidine, leucine, ly, decreased sensitivity in toxic dipeptide halo assay PMID:16361226
- YDR290W: null, systematic mutation set, cultured in minimal medium containing histidine, leucine, ly, decreased sensitivity in toxic dipeptide halo assay PMID:16361226
- REG1 (protein phosphatase regulator REG1): null, systematic mutation set, cultured in minimal medium containing histidine, leucine, ly, decreased sensitivity in toxic dipeptide halo assay PMID:16361226
- AIM22 (putative lipoate--protein ligase): null, systematic mutation set, cultured in minimal medium containing histidine, leucine, ly, decreased sensitivity in toxic dipeptide halo assay PMID:16361226
- OAR1 (3-oxoacyl-): null, systematic mutation set, cultured in minimal medium containing histidine, leucine, ly, decreased sensitivity in toxic dipeptide halo assay PMID:16361226
- MRE11 (MRX complex nuclease subunit): null, systematic mutation set, cultured in minimal medium containing histidine, leucine, ly, decreased sensitivity in toxic dipeptide halo assay PMID:16361226
- CSF1 (Csf1p): null, systematic mutation set, cultured in minimal medium containing histidine, leucine, ly, decreased sensitivity in toxic dipeptide halo assay PMID:16361226
- UBA3 (NEDD8-activating protein UBA3): null, systematic mutation set, cultured in minimal medium containing histidine, leucine, ly, decreased sensitivity in toxic dipeptide halo assay PMID:16361226
- BUD28 (Dubious open reading frame; unlikely to encode a functional protein, based on available experimental and comparative sequence data; not conserved in closely related Saccharomyces species; 98% of ORF overlaps the verified gene RPL22A; diploid mutant displays a weak budding pattern phenotype in a systematic assay): null, systematic mutation set, cultured in minimal medium containing histidine, leucine, ly, decreased sensitivity in toxic dipeptide halo assay PMID:16361226
- IRA2 (Ras GTPase activating protein IRA2): null, systematic mutation set, cultured in minimal medium containing histidine, leucine, ly, decreased sensitivity in toxic dipeptide halo assay PMID:16361226
- ISA2 (Isa2p): null, systematic mutation set, cultured in minimal medium containing histidine, leucine, ly, decreased sensitivity in toxic dipeptide halo assay PMID:16361226
- NPL3 (mRNA-binding protein NPL3): null, systematic mutation set, cultured in minimal medium containing histidine, leucine, ly, decreased sensitivity in toxic dipeptide halo assay PMID:16361226
- UBR1 (E3 ubiquitin-protein ligase UBR1): null, systematic mutation set, cultured in minimal medium containing histidine, leucine, ly, decreased sensitivity in toxic dipeptide halo assay PMID:16361226
- YJL175W: null, systematic mutation set, cultured in minimal medium containing histidine, leucine, ly, decreased sensitivity in toxic dipeptide halo assay PMID:16361226
- NFU1 (Nfu1p): null, systematic mutation set, cultured in minimal medium containing histidine, leucine, ly, decreased sensitivity in toxic dipeptide halo assay PMID:16361226
- ILM1 (Ilm1p): null, systematic mutation set, cultured in minimal medium containing histidine, leucine, ly, decreased sensitivity in toxic dipeptide halo assay PMID:16361226
- YDR015C: null, systematic mutation set, cultured in minimal medium containing histidine, leucine, ly, decreased sensitivity in toxic dipeptide halo assay PMID:16361226
- YDR433W: null, systematic mutation set, cultured in minimal medium containing histidine, leucine, ly, decreased sensitivity in toxic dipeptide halo assay PMID:16361226
- BUD32 (serine/threonine protein kinase BUD32): null, systematic mutation set, cultured in minimal medium containing histidine, leucine, ly, decreased sensitivity in toxic dipeptide halo assay PMID:16361226
- YDR157W (uncharacterized protein): null, systematic mutation set, cultured in minimal medium containing histidine, leucine, ly, decreased sensitivity in toxic dipeptide halo assay PMID:16361226
- HFA1 (acetyl-CoA carboxylase HFA1): null, systematic mutation set, cultured in minimal medium containing histidine, leucine, ly, decreased sensitivity in toxic dipeptide halo assay PMID:16361226
- RPN4 (stress-regulated transcription factor RPN4): null, systematic mutation set, cultured in minimal medium containing histidine, leucine, ly, decreased sensitivity in toxic dipeptide halo assay PMID:16361226
- GCV3 (glycine decarboxylase subunit H): null, systematic mutation set, cultured in minimal medium containing histidine, leucine, ly, decreased sensitivity in toxic dipeptide halo assay PMID:16361226
- BEM4 (Bem4p): null, systematic mutation set, cultured in minimal medium containing histidine, leucine, ly, decreased sensitivity in toxic dipeptide halo assay PMID:16361226
- STP2 (Stp2p): null, systematic mutation set, cultured in minimal medium containing histidine, leucine, ly, decreased sensitivity in toxic dipeptide halo assay PMID:16361226
- PHO85 (cyclin-dependent serine/threonine-protein kinase PHO85): null, systematic mutation set, cultured in minimal medium containing histidine, leucine, ly, decreased sensitivity in toxic dipeptide halo assay PMID:16361226
- ETR1 (enoyl-): null, systematic mutation set, cultured in minimal medium containing histidine, leucine, ly, decreased sensitivity in toxic dipeptide halo assay PMID:16361226
- UBP14 (ubiquitin-specific protease UBP14): null, systematic mutation set, cultured in minimal medium containing histidine, leucine, ly, decreased sensitivity in toxic dipeptide halo assay PMID:16361226
- HOF1 (formin-binding protein HOF1): null, systematic mutation set, cultured in minimal medium containing histidine, leucine, ly, decreased sensitivity in toxic dipeptide halo assay PMID:16361226
- TSA1 (thioredoxin peroxidase TSA1): null, systematic mutation set, cultured in minimal medium containing histidine, leucine, ly, decreased sensitivity in toxic dipeptide halo assay PMID:16361226
- RAD23 (Rad23p): null, systematic mutation set, cultured in minimal medium containing histidine, leucine, ly, decreased sensitivity in toxic dipeptide halo assay PMID:16361226

Phenotype: toxin resistance: increased (Ala-Eth)
Parent terms: is a toxin resistance: increased
